# nucleolus (part 2 of 2)

Organism: Rattus norvegicus
Source: Gene Ontology annotations
Aspect: cellular component
Evidence codes: IBA biological aspect of ancestor; IDA direct assay; IEA electronic annotation; ISO sequence orthology; ISS sequence or structural similarity

A small, dense body one or more of which are present in the nucleus of eukaryotic cells. It is rich in RNA and protein, is not bounded by a limiting membrane, and is not seen during mitosis. Its prime function is the transcription of the nucleolar DNA into 45S ribosomal-precursor RNA, the processing of this RNA into 5.8S, 18S, and 28S components of ribosomal RNA, and the association of these components with 5S RNA and proteins synthesized outside the nucleolus. This association results in the formation of ribonucleoprotein precursors; these pass into the cytoplasm and mature into the 40S and 60S subunits of the ribosome.

Genes annotated directly: located in, IEA, continued:
LOC120102716, LOC120102717, LOC120102721, LOC120102722, LOC120102724, LOC120102725, LOC120102729, LOC120102737, LOC120102739, LOC120102740, LOC120102741, LOC120102743, LOC120102746, LOC120102769, LOC120102992, LOC120103239, LOC120103251, LOC120103252, LOC120103258, LOC120103259, LOC120103260, LOC120103261, LOC120103267, LOC120103272, LOC120103274,
LOC120103276, LOC120103277, LOC120103283, LOC120103288, LOC120103290, LOC120103291, LOC120103295, LOC120103296, LOC120103297, LOC120103298, LOC120103299, LOC120103301, LOC120103302, LOC120103303, LOC120103304, LOC120103305, LOC120103306, LOC120103307, LOC120103308, LOC120103309, LOC120103314, LOC120103315, LOC120103316, LOC120103318, LOC120103319,
LOC120103321, LOC120103323, LOC120103324, LOC120103326, LOC120103328, LOC120103329, LOC120103330, LOC120103331, LOC120103332, LOC120103335, LOC120103336, LOC120103337, LOC120103342, LOC120103343, LOC120103349, LOC120103350, LOC120103353, LOC120103358, LOC252890, Lrrc34, Mir1843b, Mir664-2, Mtrex, Mus81, Nek2,
Nf1, Nhp2, Nop10, Nop10l2, Npb, Ola1, Pnma2, Polr1a, Polr1f, Polr1h, Polr2e, Polr2f, Polr2k, Ppan, Ppp1ca, Ppp1cb, Pspc1, Rbbp6, Rbm4b, Rbs10l2, Rcc2, Rgs2, Rnu105c, Rpl30, Rpp25,
Rpp40, Rps10-ps22, Rps10l2, Rps10l6, Rps10l7, Rps11, Rps12, Rps12l1, Rps12l12, Rps12l2, Rps12l7, Rps12l8, Rps15a, Rps16, Rps17, Rps23, Rps24, Rps28, Rps3l1, Rps4x, Rps5, Rps8, Scarna1, Scarna10, Scarna11,
Scarna12, Scarna13, Scarna14, Scarna14l1, Scarna14l2, Scarna14l3, Scarna15, Scarna16, Scarna17, Scarna18b, Scarna2, Scarna21, Scarna23l1, Scarna23l2, Scarna3, Scarna4, Scarna4l2, Scarna6, Scarna6l, Scarna7, Scarna8, Senp5, Senp5l1, Sin3a, Slx4ip,
Snora11, Snora11d, Snora11e, Snora11f, Snora11g, Snora12, Snora14b, Snora15b-2, Snora16b, SNORA17, Snora17b, Snora18, Snora19, Snora1b, Snora20, Snora21, Snora22c, Snora23, Snora24, Snora24b, Snora25b, Snora26, Snora26l1, Snora27, Snora28,
Snora29, Snora2b, Snora30, Snora31, Snora31b, Snora32, Snora33, Snora34, Snora35, Snora35b, Snora36b, Snora36c, Snora38, Snora3a, Snora3b, Snora3c, Snora4, Snora40c, Snora41, Snora41b, Snora46, Snora47, Snora49, Snora50a, Snora50c,
Snora50d, Snora52, Snora53, Snora54, Snora55, Snora57, Snora5a, Snora5c, Snora6, Snora60, Snora61, Snora62, Snora63b, Snora63e, Snora64, Snora65, Snora66, Snora67, Snora69, Snora70, Snora70j, Snora70l1, Snora71a, Snora71c, Snora71d,
Snora71e, Snora71f, Snora72, Snora72l1, SNORA73, Snora73b, Snora73bl1, Snora74a, Snora75, Snora77b, Snora78, Snora79, Snora7b, Snora8, Snora80al1, Snora80b, Snora80d, Snora81, Snora84, Snora9, Snora9b, Snord10, Snord100, Snord101, Snord102,
Snord104, Snord105, Snord105b, Snord107, Snord11, Snord110, Snord111, Snord111b, Snord115-48l1, Snord116l1, Snord118, Snord11b, Snord12, Snord121a, Snord121b, Snord123, Snord124, Snord125, Snord127, Snord12c, Snord13, Snord13l1, Snord14a, Snord14d, Snord15a,
Snord15b, Snord16, Snord17, Snord18a, Snord18b, Snord18c, SNORD19, Snord19, Snord19b, Snord1c, Snord2, Snord20, Snord22, Snord23, Snord24, Snord26, Snord27, Snord28b, Snord30, Snord31bl1, Snord32b, Snord33, Snord34, Snord35a, Snord35b,
Snord36al1, Snord36bl1, Snord36c, Snord37, Snord38a, Snord38b, Snord41, Snord42a, Snord42b, Snord43, Snord45a, Snord45b, Snord45c, Snord45l1, Snord46, Snord48, Snord49a, Snord49b, Snord4a, Snord5, Snord51, Snord52, Snord53, Snord53b, Snord54,
Snord55, Snord56, Snord57, Snord58a, Snord58b, Snord59a, Snord6, Snord60, Snord61, Snord62a, Snord62b, Snord63bl1, Snord63l1, Snord64, Snord65, Snord65c, Snord66, Snord67, Snord68, Snord69, Snord7, Snord70, Snord70b, Snord71, Snord72,
Snord73a, Snord73b, Snord74b, Snord78, Snord8, Snord81, Snord82, Snord83, Snord83b, Snord84, Snord86, Snord87, Snord88a, Snord88b, Snord88c, Snord89, Snord90, Snord92, Snord93, Snord94, Snord95, Snord96a, Snord97, Snord98, Snord99,
Snu13l1, Spata24, Srbd1, Srp68, Stau2, Stk35, Taf1a, Tdp2, Tex10, Tgs1, Tmub1, Tnp2, Toe1, Tsen15, Tsen2, Tsen34, U3, U3l11, U3l14, U3l3, U3l4, U3l5, Utp23, Wdr18, Wt1,
Ypel4, Zbtb11, Zfp106, Zfp110, Zmat3

Genes annotated directly: is active in, IBA | located in, IEA; ISO (67):
- Adarb1 (adenosine deaminase, RNA-specific, B1)
- Bms1 (BMS1 ribosome biogenesis factor)
- Brix1 (biogenesis of ribosomes BRX1)
- Bysl (bystin-like)
- Cdkn2aip (CDKN2A interacting protein)
- Ddx24 (DEAD-box helicase 24)
- Ddx55 (DEAD-box helicase 55)
- Ddx56 (DEAD-box helicase 56)
- Dedd2 (death effector domain containing 2)
- Dhx9 (DExH-box helicase 9)
- Dimt1 (DIM1 rRNA methyltransferase and ribosome maturation factor)
- Dnttip2 (deoxynucleotidyltransferase, terminal, interacting protein 2)
- Ebna1bp2 (EBNA1 binding protein 2)
- Endov (endonuclease V)
- Exosc10 (exosome component 10)
- Exosc4 (exosome component 4)
- Exosc6 (exosome component 6)
- Ftsj3 (FtsJ RNA 2'-O-methyltransferase 3)
- Gnl3l (G protein nucleolar 3 like)
- Grwd1 (glutamate-rich WD repeat containing 1)
- Gtpbp4 (GTP binding protein 4)
- Imp4 (IMP U3 small nucleolar ribonucleoprotein 4)
- Kri1 (KRI1 homolog)
- Llph (LLP homolog, long-term synaptic facilitation factor)
- Mak16 (MAK16 homolog)
- Mdfic (MyoD family inhibitor domain containing)
- Mrto4 (MRT4 homolog, ribosome maturation factor)
- Nifk (nucleolar protein interacting with the FHA domain of MKI67)
- Nip7 (nucleolar pre-rRNA processing protein NIP7)
- Nkrf (NFKB repressing factor)
- Nle1 (notchless homolog 1)
- Noc2l (NOC2-like nucleolar associated transcriptional repressor)
- Nol11 (nucleolar protein 11)
- Nol7 (nucleolar protein 7)
- Nol8 (nucleolar protein 8)
- Nom1 (nucleolar protein with MIF4G domain 1)
- Nop16 (NOP16 nucleolar protein)
- Nop2 (NOP2 nucleolar protein)
- Nop53 (NOP53 ribosome biogenesis factor)
- Npm1 (nucleophosmin 1)
- Npm3 (nucleophosmin/nucleoplasmin, 3)
- Nsa2 (NSA2 ribosome biogenesis factor)
- Nsun5 (NOP2/Sun RNA methyltransferase 5)
- Parp1 (poly (ADP-ribose) polymerase 1)
- Pinx1 (PIN2/TERF1 interacting, telomerase inhibitor 1)
- Pop5 (POP5 ribonuclease P/MRP subunit)
- Prkrip1 (PRKR interacting protein 1)
- Rbm28 (RNA binding motif protein 28)
- Rbm34 (RNA binding motif protein 34)
- Rdm1 (RAD52 motif containing 1)
- Riox1 (ribosomal oxygenase 1)
- Riox2 (ribosomal oxygenase 2)
- Rps19bp1 (ribosomal protein S19 binding protein 1)
- Rrp12 (ribosomal RNA processing 12)
- Rrp36 (ribosomal RNA processing 36)
- Rrs1 (regulator of ribosome synthesis 1)
- Rsl24d1 (ribosomal L24 domain containing 1)
- Spty2d1 (SPT2 chromatin protein domain containing 1)
- Surf6 (surfeit 6)
- Tbl3 (transducin (beta)-like 3)
- Tcof1 (treacle ribosome biogenesis factor 1)
- Top1 (DNA topoisomerase I)
- Urb1 (URB1 ribosome biogenesis factor)
- Urb2 (URB2 ribosome biogenesis homolog)
- Wdr43 (WD repeat domain 43)
- Wdr75 (WD repeat domain 75)
- Zcchc9 (zinc finger CCHC-type containing 9)

Genes annotated directly: located in, IEA; ISO (262):
Abhd14b, Abl1, Acin1, Airim, Alkbh2, Anapc11, Aptx, Atf3, Atf6b, Atxn1l, Bend3, Blm, Bmal2, Bop1, Brf2, Bud23, C1d, C1h11orf98, Camkmt, Cdca7l, Cdca8, Cenpv, Cep85, Chd3, Chd7,
Ciapin1, Cps1, Cstb, Cul2, Cutc, Dcaf13, Ddx11, Ddx18, Ddx23, Ddx27, Ddx28, Ddx31, Ddx47, Ddx5, Ddx50, Ddx52, Ddx54, Dkc1, Dnajc21, Dolk, Dusp21, Eipr1, Elavl1, Emg1, Emx1,
En2, Ercc6, Ergic2, Exosc1, Exosc2, Exosc3, Exosc5, Exosc7, Exosc8, Fen1, Fmn2, Foxi1, Gcfc2, Gemin4, Get3, Gnl2, Gzf1, Hand1, Heatr1, Hectd1, Hirip3, Hmga2, Hoxd9, Ifi35, Ilf3,
Imp3, Inka2, Ino80b, Ino80e, Isg20, Kat6a, Kif18b, Kif20b, Klhl7, Knop1, Krr1, L3mbtl3, Las1l, Ldb2, Lin28a, Lin28b, LOC120097492, Lrwd1, Macrod2, Macroh2a1, Maged2, Mapkbp1, Mars1, Mbip, Mcm10,
Mcrs1, Mdm2, Mdn1, Meaf6, Mettl22, Mettl5, Mif4gd, Mphosph10, Mrm2, Mtdh, N4bp1, Nat10, Ncapd2, Nek11, Ngdn, Noc3l, Noc4l, Nol10, Nol6, Nol9, Nono, Nop14, Nop56, Nop58, Nrde2,
Nsd2, Nsun2, Nucleolin, Nudt16, Nufip1, Nusap1, Nvl, Oxr1, Pak1ip1, Parn, Parp2, Pdcd11, Pelp1, Phf2, Phf6, Phf8, Phlda1, Pih1d1, Pim1, Pitx1, Plcz1, Pml, Pnkp, Polr1b, Polr1e,
Polr1g, Pop1, Pop4, Pop7, Ppm1d, Ppp1cc, Prdm1, Prkdc, Prmt6, Pus1, Pwp1, Pwp2, Pycard, Rad17, Rara, Rbbp5, Rbm19, Rbm4, Rcl1, Rev1, Rev3l, Rexo4, Rnf20, Rpf2, Rpl10a,
Rpl23, Rpl27, Rpl7l1, Rpp38, Rps13, Rps14, Rps27, Rps27a, Rps3, Rps3a, Rps6, Rps7, Rps9, Rps9l1, Rrp7a, Rrp9, Rsl1d1, Rtf1, S100a16, Sap30l, Sapcd2, Sbds, Scaf11, Sdcbp2, Selenbp1,
Senp3, Sf3b3, Sirt7, Six1, Slbp, Slx9, Smc2, Smg6, Smg7, Snord21, Snu13, Spats2l, Spc24, Spg11, Sptbn1, Srp19, Srpk2, Ssrp1, Stag3, Taf1b, Taf1c, Tent4b, Tfip11, Thumpd3, Tmx1,
Traip, Tspyl2, Tulp3, Txk, Ublcp1, Usp36, Utp11, Utp14a, Utp18, Utp20, Utp3, Utp4, Utp6, Vhl, Wdr3, Wdr46, Wdr74, Wee1, Xpo1, Xpo6, Xrcc5, Xrcc6, Xrn2, Zbtb14, Zcchc17,
Zcchc7, Zfp330, Zfp346, Zfp444, Zfp655, Zfp692, Zfp771, Zfp800, Zfp91, Zmynd8, Zpr1, Zzz3

Genes annotated directly: located in, ISO (232):
Zbed6, Yap1, Rnf169, Mob1b, Erf, Snrnp35, Eif3l, Smarca4, Tbc1d1, Rps25, Rps26, Upf3b, Nox4, Rpl12, Rpl13, Actr2, Btd, Chp2, Fgf18, Ldoc1, Arid5a, Sgf29, Capg, Stag2, Tra2a,
Top2a, Rps27l, Cmas, Rrp1, Tp53tg5, Ints4, Rad51, Fbxw7, Syne1, Hmgb2l1, Dux4, Homez, Axin1, Ccno, Rora, Zfp354a, Rbis, Rpl36l3, Pou5f1, Rpl36, Mob1a, Zrsr2, Zfp719, Foxm1, Ppil1,
Gper1, Zscan26, Ctcf, Sirt2, Nmd3, Dnttip1, Rpl9, Smarcb1, Rbl2, Oard1, LOC120095168, Rpl7a, Parp10, Resf1, Tlk2, Mad2l1bp, Ggn, Wrn, C20h6orf89, Fgf12, Suz12, Dhx37, Xiap, Cdc14b, Nanog,
Twist2, Sfr1, Ang, C2cd4a, Sprn, Setmar, Xrcc1, LOC102555453, Rpl36l5, Zfp146, Ube2m, Atm, Rpl19, Rpl36l7, Firrm, Map1s, Morf4l2, Rpl8, Orc4, Trpc2, Zeb1, Cdkn1a, Cask, Zfp622, Casp6,
Sirt1, Skp2, Rrp1b, Hmgb2, Pym1, Rps6ka3, Zfp593, Ptpn6, Suv39h1, Terf1, Peli1, Rtf2, Chmp2a, Thap2, Mtus1, Pik3cb, Anp32b, Mro, Rgcc, Klf6, Fgf22, Fam133b, Rrn3, Pin4, Rbmx2,
Fam193b, Ube2i, Ttf1, Nf2, C12h12orf43, Uchl5, E2f8, Dnajc2, Fbxo11, Sub1, Stk24, Fau, Nucks1, Gli2, Ran, Gtf2h5, LOC120095270, Sp100, Mob2, Coil, Zfp599, Taok2, Hmgn2, Epc1, Nlrp5,
Pimreg, Ccnd2, Atxn1, Elp3, Nfx1, Prdm5, Hmgb2l2, Setd7, Hjurp, Rpap2, Nrip1, Aatf, Nub1, Hdhd3, Cdk4, Tnpo1, Rpp14, Rxrb, Rexo5, Cbx5, Rpl29, Ntrk3, Cdk8, Naa50, Actr6,
Brwd1, Zeb2, Ccdc137, Atf6, Smad2, Mak, Nova1, Rpl36l6, Ippk, Baz2a, Midn, Tma16, Rmp64, Bnc1, Itpr3, Zfp641, Osbpl3, Lrp1, Snapc1, Edf1, Rgs12, Eid3, Ccny, Hmgb3, Rac1,
Ptpn11, Nbn, Fancd2, Cerkl, Itpr1, Sumo1, Mageh1, Plk5, Mki67, Dffb, Rbpj, Top2b, Narf, Rbisl2, Batf3, Etv4, Rpl26, Arl2, Mnda, Taf13, Gle1, Dgkq, Pax9, H1f10, Xndc1n,
Pimregl1, Mysm1, Ctsl, Taf1, Tank, Nrg2, Med27

Genes annotated directly: located in, ISS; IEA; ISO (34):
Aen, Apex1, Arfgef1, Arl4a, Capn3, Cdkn2a, Fbl, Fmr1, Habp4, Ilf2, Jmjd6, Kat5, Med1, Mettl18, Myc, Oasl, Pdcd2, Plk3, Plk4, Pnma1, Pno1, Ppid, Rasl11a, Rpl11, Rpl3,
Rpl5, Rps10, Rrp8, Spin1, Tert, Trmt10a, Tut1, Ubtf, Wdr12

Genes annotated directly: is active in, IBA (15):
- Gpatch4 (G patch domain containing 4)
- AABR07025089.1
- Adarb2 (adenosine deaminase RNA specific B2)
- LOC134479438 (M-phase phosphoprotein 6-like)
- Nop9 (NOP9 nucleolar protein)
- Eif4a3 (eukaryotic translation initiation factor 4A3)
- LOC134479437 (M-phase phosphoprotein 6-like)
- Adad1 (adenosine deaminase domain containing 1)
- Tent4a (terminal nucleotidyltransferase 4A)
- Cdc14a (cell division cycle 14A)
- Fam32al1 (family with sequence similarity 32, member A like 1)
- Lsm6 (LSM6 homolog, U6 small nuclear RNA and mRNA degradation associated)
- Adad2 (adenosine deaminase domain containing 2)
- Lsm6l1 (LSM6 homolog, U6 small nuclear RNA and mRNA degradation associated like 1)
- Upf3a (UPF3A, regulator of nonsense mediated mRNA decay)

Genes annotated directly: is active in, IBA | located in, ISS; IEA; ISO (9):
Rpf1, Ccdc86, Eri1, Ddx21, Pum3, Zcchc4, Sdad1, Dedd, Lyar

Genes annotated directly: located in, ISS; ISO (7):
Eef1a1 Exosc9 Nol3 Plscr1 Pola1 Ptbp1 Tp53

Genes annotated directly: is active in, IBA | located in, IEA (6):
Abt1, Tsr1, AABR07055527.1, Tex54, Pum3l1, Frg1

Genes annotated directly: is active in, IBA | located in, ISO (4):
- Fam32a (family with sequence similarity 32, member A)
- Katnbl1 (katanin regulatory subunit B1 like 1)
- Mphosph6 (M phase phosphoprotein 6)
- Rbisl1 (ribosomal biogenesis factor like 1)

Shown not to apply (57):
- Cdk5 (cyclin-dependent kinase 5): located in, ISO
- Wrn : located in, ISO
- Smarca4 : located in, ISO
- Mbd1 (methyl-CpG binding domain protein 1): located in, ISO
- Taf15 (TATA-box binding protein associated factor 15): located in, ISO
- Haus3 (HAUS augmin-like complex, subunit 3): located in, ISO
- Wiz (WIZ zinc finger): located in, ISO
- Lmo1 (LIM domain only 1): located in, ISO
- Mcm2 (minichromosome maintenance complex component 2): located in, ISO
- Brd4 (bromodomain containing 4): located in, ISO
- Serpinb13 (serpin family B member 13): located in, ISO
- Sirt1 : located in, ISO
- Rbm7 (RNA binding motif protein 7): located in, ISO
- Sun1 (Sad1 and UNC84 domain containing 1): located in, ISO
- Top2a : located in, ISO
- Exosc9 : located in, ISO
- Lmo3 (LIM domain only 3): located in, ISO
- Trim24 (tripartite motif-containing 24): located in, ISO
- H1f8 (H1.8 linker histone): located in, ISS; ISO
- Hnrnpr (heterogeneous nuclear ribonucleoprotein R): located in, ISO
- Sirt6 (sirtuin 6): located in, ISO
- H1f0 (H1.0 linker histone): located in, ISO
- Tp53inp1 (tumor protein p53 inducible nuclear protein 1): located in, ISO
- Shq1 (SHQ1, H/ACA ribonucleoprotein assembly factor): located in, ISO
- Mbd2 (methyl-CpG binding domain protein 2): located in, ISO
- L3mbtl1 (L3MBTL histone methyl-lysine binding protein 1): located in, ISO
- Dis3 (DIS3 exosome endoribonuclease and 3'-5' exoribonuclease): located in, ISO
- Ehmt2 (euchromatic histone lysine methyltransferase 2): located in, ISO
- Wbp11 (WW domain binding protein 11): located in, ISO
- Polr2a (RNA polymerase II subunit A): located in, ISO
- Hinfp (histone H4 transcription factor): located in, ISO
- Midn : located in, IDA PMID:24187134
- Zcchc8 (zinc finger CCHC-type containing 8): located in, ISO
- Dyrk1a (dual specificity tyrosine phosphorylation regulated kinase 1A): located in, IDA PMID:9748265
- Rps2 (ribosomal protein S2): located in, ISO
- Poln (DNA polymerase nu): located in, ISO
- Ak6 (adenylate kinase 6): located in, ISS; ISO
- Mcm3 (minichromosome maintenance complex component 3): located in, ISO
- Cdc6 (cell division cycle 6): located in, ISO
- Phf5a (PHD finger protein 5A): located in, ISO
- Zfc3h1 (zinc finger, C3H1-type containing): located in, ISO
- Mcidas (multiciliate differentiation and DNA synthesis associated cell cycle protein): located in, ISO
- Rbm15b (RNA binding motif protein 15B): located in, ISO
- Taf5 (TATA-box binding protein associated factor 5): located in, ISO
- Cdk5rap3 (CDK5 regulatory subunit associated protein 3): located in, ISO
- Top2b : located in, ISO
- Ccnt1 (cyclin T1): located in, ISO
- Psip1 (PC4 and SRSF1 interacting protein 1): located in, IDA PMID:21345933; ISO
- Mcm7 (minichromosome maintenance complex component 7): located in, ISO
- Rela (RELA proto-oncogene, NF-kB subunit): located in, ISO
- Kat7 (lysine acetyltransferase 7): located in, ISS; ISO
- Mbd3 (methyl-CpG binding domain protein 3): located in, ISO
- Eya2 (EYA transcriptional coactivator and phosphatase 2): located in, ISO
- Srp54a (signal recognition particle 54A): located in, ISO
- Fbxo25 (F-box protein 25): located in, ISO
- Trim28 (tripartite motif-containing 28): located in, ISO
- H1f4 (H1.4 linker histone, cluster member): located in, ISO

Further genes annotated to more specific terms (103):
LOC134486414, Rgs22, Zfp174, Cntnap5b, Apex2, Eef1d, Ppara, Btbd10, Cdk7, Yy1, Dsn1, Rnmt, Kdm4a, Usp44, Ip6k1, LOC134484045, Bnc2, Nr4a1, Smad7, Nfkbie, Sesn1, Cntnap5bl1, LOC120098305, Camk4, Myo1c,
Kmt5b, Vdr, Rpp30, Foxj2, Tax1bp3, Akna, Cemip, Ino80c, Ip6k2, LOC134485939, Csnk2b, Traf4, Plrg1, Deaf1, Cntnap5c, Leo1, LOC134480302, Dek, Baz1b, Tbp, Polr2l, LOC102550668, Gtf3c3, Tiam2, LOC134485591,
LOC134484062, LOC120103572, Thyn1, Rpl21l6, Chchd1, Depdc1, Nhej1, Foxa1, Nop10l1, Stox1, Wdr36, Polr2h, Dcaf1, Carf, LOC134486654, Taf1d, Rpp21, Mllt1, Zfp112, LOC134485599, Paf1, LOC134480843, LOC120099964, LOC134484054, Taf4b,
Zfp385b, Ube2n, Polr2sl1, LOC134480185, Aff4, Wdr33, Polr1d, Rae1, Rps13l1, LOC134480579, Trim41, Rpl21l1, Rpl21l2, Smarca5, Rpl21, Nfic, LOC134480273, Polr1c, Nfib, Nuak1, Fkbp6, Rpl21l3, Esrra, Pak6, Sf3b1,
Orc6, Bcl9l, LOC108350082

Identifier: GO:0005730
Parent terms: is a intracellular membraneless organelle; part of nuclear lumen
Child terms with annotated genes: RNA polymerase I transcription regulator complex (5); fibrillar center (132); dense fibrillar component (6); granular component (8); nucleolar ribonuclease P complex (10); RNA polymerase I complex (15); nucleolar chromatin (1); box H/ACA snoRNP complex (6); small-subunit processome (84); Pwp2p-containing subcomplex of 90S preribosome (5); t-UTP complex (2); UTP-C complex (2); Mpp10 complex (3); eNoSc complex (3); PeBoW complex (3); B-WICH complex (8)
